hsa-miR-501-5p
Homo sapiens, DIANA-TarBase v9

Targets supported by CLASH, PAR-CLIP (1):
- CDC6 (cell division cycle 6)

Targets supported by Chimeric fragments (2):
CASP7 HDGF

Targets supported by HITS-CLIP (392):
ARPC5L, CDK17, NSD2, HNRNPL, CABIN1, ADCY6, ADGRB1, MTOR, LARP1, KDM1A, SORBS1, PKNOX2, NOM1, TRAPPC5, NDFIP2, LRMDA, RSRP1, FZD8, SERPINI1, GATAD2B, NOL4L, HS3ST2, KAT7, EP300, ACSL3,
DNAJC6, VSNL1, ZC2HC1A, RBM27, GALNT16, ZFYVE27, ACTR1B, TIAL1, AFDN, DCX, RBM15B, SCN2A, SOX11, RETREG2, MYO9A, MACF1, RIMS2, DYRK2, CACYBP, AHCYL1, GARNL3, DOCK3, PGRMC1, ARHGEF12, SMIM26,
PKIA, EFNA5, PIK3R4, MAPT, MAP2K1, LRRC51, SAT1, TSGA10, ZNF287, TRIP12, PHF6, SBNO1, CNKSR2, CYRIA, NF1, SMARCA2, FAM117B, GPKOW, SEC23IP, PPP6R3, MIER1, NCOA4, APP, RGS7BP, GDAP2,
TRAPPC1, CNN3, RESF1, THAP1, SYPL1, PSIP1, ARK2C, ENSG00000285283, ACTR3, POLD2, CHRM1, TMBIM4, BCL2L1, MFSD6, GPR75, OAT, HERC1, PANK3, ABCD3, RNF146, EIF4ENIF1, PAPSS1, SRSF12, GRINA, PPFIA1,
RBM27-POU4F3, ENSG00000228144, TTYH1, DDX5, SMNDC1, ZRANB2, SPEN, ARB2A, HMCN1, ENSG00000255639, MEX3A, EXOC2, CTDP1, CBLL1, ZBTB1, SLC30A1, GPRIN1, NFIA, SALL1, POGZ, CHD7, ADNP, ATP6V1G1, MAP3K4, GPBP1,
STRN, TBR1, C22orf39, LRTOMT, NBAS, PIK3CA, CCDC85A, STXBP5, ESRRG, KIAA0232, DDX24, ADCY5, POLH, DLL4, SLITRK2, NUDC, VPS26A, TCIM, ZNF445, MAPK8, DCC, NELL1, ATRNL1, KCNMB4, HCN1,
FZD3, TTBK2, CCSER2, RCN1, CELSR2, QSER1, UBE4A, RAPGEF2, RFC1, MIGA1, CNOT1, TOP2B, FZD4, GABARAPL1, HNRNPUL1, ATP8A1, SLC12A5, HNRNPK, NAA16, PAM, SEMA6D, BTBD1, SDHB, NALCN, CRYZL1,
FTO, UBR3, NDUFA9, RRAS2, TP53BP2, ATRX, PPP1R12A, ATP6V0A1, KLHL11, ZNF462, CCDC66, BCAT1, KCNA1, PDS5A, INSIG2, FH, SART3, RHOA, DIS3, MINAR1, NCOA2, NSUN3, KITLG, CACTIN, HELZ,
FGF12, PCM1, CHD9, TRPM3, COMMD7, AMER3, C8orf34, MRPS10, HK1, EPB41L3, C3, CHL1, SLC22A23, ENSG00000285130, PNN, ADAMTS6, DOCK9, MGAT3, MAP2K2, RPL35A, TFPI, RWDD1, MRPL15, ENSG00000285854, SYNE1,
AKAP13, FEZ1, KARS1, SRRM4, ARF6, STMN1, PRPF40A, ID4, SOBP, ABCC5, ZSWIM6, ADAM9, ANO3, ENAH, DNMT3A, RASSF8, SBF2, COG4, SERP1, VAC14, ZPR1, SIPA1L2, SLC38A1, BCL9L, SSX2IP,
MYCBP2, RYR2, LNPEP, SLITRK5, EXOC5, KHDRBS2, ZZEF1, SATB1, UBR4, USP6NL, GTF2H1, NEMF, TTC3, ELAPOR2, PELP1, DHDDS, ANKRD36, MDK, SGTB, DNAJB11, MAP1A, SUCLA2, MAST2, TMEM182, HNRNPA3,
MPDZ, IGF2BP2, EIF1B, PPP2R1A, PTPRF, BRD1, USP42, SMIM13, PTBP2, HECTD1, ENSG00000285779, DSG2, SLC39A1, USP9Y, UHRF2, ADGRB3, HDGFL3, NAV1, MYO5A, SENP5, GUF1, TXNL1, KLHDC2, RPL38, RFX3,
ATXN1, COL12A1, GOLGB1, EPB41L4A, HIPK3, CIAO2A, BCL6, RNF139, DIAPH1, TFDP2, TNKS2, TMED10, MAPK1, IPO13, SNX13, CSMD1, NIN, USP14, KCNMA1, TBCB, NDUFA6, SETD5, UVRAG, KIAA1549L, ARID4B,
VEZT, GABARAPL2, ENOX1, ARHGEF7, TBL1XR1, ZNF516, HACD2, PAFAH1B1, RGPD2, CLSTN3, MTHFD1L, SLC22A17, TCERG1, BLOC1S6, BICRAL, KLF12, PCLO, ITPR1, ZFHX4, RNF11, UBXN7, STAU2, MBD1, MEF2C, PTK2,
SMC5, BPGM, LPCAT4, TLK2, STX1B, ASNS, ATP1A1, CSNK1G3, KIF5A, ENSG00000290318, ANKRD12, DYNC2H1, SLC44A1, XPOT, HUWE1, RYR3, NPC1, CBX1, QKI, ENSG00000269711, BIN2, KAT6B, MARCHF1, GJA5, GRIA1,
DYNC1LI1, CDK13, WRNIP1, HIVEP2, NEXMIF, NRXN1, CBLN4, NCOA7, SYNJ1, SF3B2, POU3F2, PLXDC2, SLC16A12, ERCC3, MAPK8IP3, EPHA7, MAPKAPK5

Targets supported by HITS-CLIP, PAR-CLIP (46):
- AGO2 (argonaute RISC catalytic component 2)
- ANKRD50 (ankyrin repeat domain 50)
- ARID1A (AT-rich interaction domain 1A)
- ATXN1L (ataxin 1 like)
- CARM1 (coactivator associated arginine methyltransferase 1)
- CCAR1 (cell division cycle and apoptosis regulator 1)
- CCND2 (cyclin D2)
- CDC34 (cell division cycle 34, ubiquitin conjugating enzyme)
- CHD1 (chromodomain helicase DNA binding protein 1)
- DDX3Y (DEAD-box helicase 3 Y-linked)
- DDX6 (DEAD-box helicase 6)
- DMXL2 (Dmx like 2)
- EIF2S2 (eukaryotic translation initiation factor 2 subunit beta)
- EIF4G2 (eukaryotic translation initiation factor 4 gamma 2)
- ELAVL1 (ELAV like RNA binding protein 1)
- FNIP1 (folliculin interacting protein 1)
- FOXK2 (forkhead box K2)
- G3BP2 (G3BP stress granule assembly factor 2)
- GRAMD1A (GRAM domain containing 1A)
- HBS1L (HBS1 like translational GTPase)
- HIRA (histone cell cycle regulator)
- IRS2 (insulin receptor substrate 2)
- KCNQ5 (potassium voltage-gated channel subfamily Q member 5)
- KMT2A (lysine methyltransferase 2A)
- KPNB1 (karyopherin subunit beta 1)
- MT-ND3 (mitochondrially encoded NADH dehydrogenase 3)
- NDFIP1 (Nedd4 family interacting protein 1)
- NT5DC2 (5'-nucleotidase domain containing 2)
- POLK (DNA polymerase kappa)
- RASA1 (RAS p21 protein activator 1)
- RPS19 (ribosomal protein S19)
- SAP130 (Sin3A associated protein 130)
- SIK1 (salt inducible kinase 1)
- SLC71A2 (solute carrier family 71 member 2)
- SNAPC3 (small nuclear RNA activating complex polypeptide 3)
- STK38L (serine/threonine kinase 38 like)
- TFRC (transferrin receptor)
- TOP1 (DNA topoisomerase I)
- TOPORS (TOP1 binding arginine/serine rich protein, E3 ubiquitin ligase)
- U2SURP (U2 snRNP associated SURP domain containing)
- UBN2 (ubinuclein 2)
- USP33 (ubiquitin specific peptidase 33)
- WDR3 (WD repeat domain 3)
- ZBTB20 (zinc finger and BTB domain containing 20)
- ZC3H6 (zinc finger CCCH-type containing 6)
- ZNF281 (zinc finger protein 281)

Targets supported by HITS-CLIP, qCLASH (2):
- SCAF8 (SR-related CTD associated factor 8)
- USP34 (ubiquitin specific peptidase 34)

Targets supported by PAR-CLIP (419):
RPF1, LLPH, LDLR, IPMK, DDX39A, TENT4A, LATS1, IPPK, FOXJ3, CUX1, VPS35, ZNF503, LRRC58, SYNCRIP, RNF20, EIF3A, TTF2, PKN2, H4C2, DICER1, CERS6, DUSP5, PREX1, EXTL2, UPF3A,
ILF3, STAG2, IVNS1ABP, FOXC1, CLNS1A, POLQ, CAMSAP2, GNB2, GATAD2A, TUBA1B, SOX4, POU2F1, APOLD1, BIRC6, NR6A1, RPS29, BACE2, IKZF4, IL6R, METAP2, NDUFB2, GIGYF2, SNRNP200, CSDE1, ATG13,
USP8, MSI2, CRKL, TCF7L2, SERPINB1, TAF1, HNRNPU, POLR3F, SMAD2, WNK1, DDX50, FAM120A, AAK1, KGD4, MINDY2, CCDC18, MYO1C, COMMD1, HOXB4, COP1, RTF2, RXFP1, CEMIP2, EIF4E, PDE12,
HNRNPH1, GEN1, ESYT2, CBL, EEF1A1, MINDY3, ARCN1, RNF19A, CREBRF, TAOK1, CIT, ZNF34, SNRPG, CLCN2, GMCL1, DNAH17, TOMM40, YWHAZ, IRF4, TRPM6, BBS10, SFPQ, SUMO1, KLHDC3, PLAGL2,
CLEC2D, SLC25A36, SLC25A23, NDUFS2, OGT, CCDC134, SUMO3, KLHL21, DHRS7, GLRX3, C1QBP, TNRC6C, PATZ1, KMT2C, SARAF, LIFR, FRY, TM7SF3, ELAPOR1, MAPK1IP1L, HNRNPD, GNAI3, KLHL18, TRAK2, KDM5C,
BACH1, QRICH1, TNPO2, NGLY1, TSFM, RGS1, NFAT5, AGO1, PTTG2, NUCKS1, ASCC3, BCL2L11, CLOCK, SLFN5, ZNF772, C5orf24, USP46, BMI1, PSMD11, MDH1, HNRNPDL, EEF2, HMGB2, LACTB2, LCP1,
MTHFD2, TNRC6B, NFIB, DCAF17, ZFAND3, UBE2E1, YY1, FAM168B, HOXD3, KTI12, TMEM167A, ARL6IP1, MAP3K7, C3orf49, ATF5, SYBU, PEG10, PPTC7, SCD, EAF1, SGK1, KDM3A, E2F3, ADCY7, INIP,
CDH18, KLHL15, CT45A9, UBE2K, METTL2A, C1GALT1, SMARCA5, KIF3B, CLCC1, PPM1G, SNRPD1, KLHDC4, MYO18B, ZKSCAN1, NDUFS1, TMEM192, SERTAD2, SETD1B, NDUFAF7, MYH11, TRABD, VMA21, MBTPS1, CASP3, ZNF207,
SEC23B, TRAPPC10, MBTD1, EIF4A1, TNRC6A, ASH1L, USP54, PNO1, RBM12, CREB1, CCT5, LDHA, SHOC2, ZNF429, ERC1, CDV3, KLF3, EXO1, NUP205, ARFGAP2, ST6GAL2, ELOA, OGA, TPR, IPCEF1,
TRAM1, CD200R1, SH3BP5L, HMBOX1, RORA, CRYBG3, ANKEF1, CAPZA1, RIOK3, PDIA3, PHKB, SLC26A2, VGLL4, PAMR1, AMMECR1L, JARID2, TUBA4A, ALDH18A1, KCNJ13, RB1, SEPHS1, PDPK1, CBX5, SNX1, ACTB,
HDAC9, TFAM, ZBTB33, ANKRD40, CTDNEP1, H2BC9, FBXO28, EPC1, CT45A7, RRM1, NFASC, EMC8, POU2AF1, SEPTIN6, RBM22, CCDC88A, GMNN, RPL36, MDM2, PRKCSH, FLVCR1, SLC12A3, JADE1, RO60, TRIT1,
RPA1, XPO1, MRPS28, ENSG00000254692, CDK1, AQP3, PRDX1, ATXN7-1, NSD1, GMEB2, NUCLEOLIN, SERINC1, UBE2G1, ZFP36L1, POGK, MTCH2, PAFAH1B2, ZNF664, PEX13, SLC39A9, RAB7A, NR3C1, LEPROT, PCDH10, H2AC13,
MYL6, BCOR, CREBL2, NHLRC2, SIAH2, SMARCD1, RAP1B, XIAP, MIDN, DUSP2, UPF3B, RSBN1L, PDPR, UHMK1, FTSJ3, FOXP1, RAB12, ERBIN, CPSF7, CCNE2, MPLKIP, ZFP91, BRWD1, ATXN2L, FAM199X,
CMPK1, GNPDA1, HIPK1, SEC31A, MLXIP, DAG1, CDON, CENPA, AMOTL2, FKBP15, FBXW7, AP2B1, C5orf34, IARS1, ZNFX1, CELF1, GNAS, SRRM2, SGMS1, ZNF638, ARPC1A, RBM47, PPP3CA, ZC3H10, GADD45GIP1,
ZNF318, SZRD1, CCT3, SLC30A7, PER1, LARP4B, PIK3CG, BAX, TFG, RBMX, SH2B3, LUC7L2, BRWD3, TMTC3, RANBP3, PARP1, CCNG1, CDC25A, SPOPL, ITSN2, GSPT1, COPZ1, MTF1, ARL4C, TMEM126B,
FRMD6, CEP350, VIRMA, UBP1, NSD3, PATL1, OTUB1, ERLEC1, NUFIP2, IGF1R, ATP5F1B, RSRC2, IPO7, STARD4, CSNK1A1, PITPNB, PKM, TRA2A, BUB3, PABPC1, SLC38A2, INTS14, MED23, FBXO21, S100A11,
S100A10, SHANK2, PUM2, SMG1, FBXO7, FAM217B, RBM4B, MEGF9, EXOSC2, RAB14, STIMATE, MED17, WDR4, FAM222B, SRSF3, CD164, EIF4A2, MARF1, PGAM1

Targets supported by qCLASH (8):
FJX1, LAMP1, PABPN1, RNPS1, SLC7A5, TWF1, XPO5, ZNF292
